Organism: Homo sapiens
Source: miEAA, NPInter mature

microRNAs (14):
hsa-miR-106a-3p hsa-miR-106b-3p hsa-miR-145-3p hsa-miR-17-3p hsa-miR-20a-3p hsa-miR-20b-3p hsa-miR-4458 hsa-miR-4500 hsa-miR-5195-3p hsa-miR-519d-3p hsa-miR-526b-3p hsa-miR-7-2-3p hsa-miR-93-3p hsa-miR-98-5p

microRNA set: RAB11FIP4
